# PMC6604319-13072 2019 278 MOESM3 ESM.xlsx-GSEA TET2-Unnamed 2 TET2

Organism: Homo sapiens
Source: Enrichr library Rummagene transcription factors
Set type: gene sets mined from supplementary tables of open-access papers
Resource: https://rummagene.com/

Genes (67):
- SNAI2 (snail family transcriptional repressor 2)
- CTNNA1 (catenin alpha 1)
- BCL2L1 (BCL2 like 1)
- STRADB (STE20 related adaptor beta)
- RAF1 (Raf-1 proto-oncogene, serine/threonine kinase)
- BIRC6 (baculoviral IAP repeat containing 6)
- BRCA1 (BRCA1 DNA repair associated)
- CASP8 (caspase 8)
- HSPA1B (heat shock protein family A (Hsp70) member 1B)
- PEA15 (proliferation and apoptosis adaptor protein 15)
- TERT (telomerase reverse transcriptase)
- RNF34 (ring finger protein 34)
- PSME3 (proteasome activator subunit 3)
- NOL3 (nucleolar protein 3)
- FYN (FYN proto-oncogene, Src family tyrosine kinase)
- TNFAIP3 (TNF alpha induced protein 3)
- TNFRSF10A (TNF receptor superfamily member 10a)
- GCLC (glutamate-cysteine ligase catalytic subunit)
- MCL1 (MCL1 apoptosis regulator, BCL2 family member)
- TNFRSF10B (TNF receptor superfamily member 10b)
- ZC3HC1 (zinc finger C3HC-type containing 1)
- DAPK1 (death associated protein kinase 1)
- RIPK1 (receptor interacting serine/threonine kinase 1)
- NOS3 (nitric oxide synthase 3)
- TCF7L2 (transcription factor 7 like 2)
- PELI3 (pellino E3 ubiquitin protein ligase family member 3)
- GCLM (glutamate-cysteine ligase modifier subunit)
- TMBIM1 (transmembrane BAX inhibitor motif containing 1)
- TNFRSF10C (TNF receptor superfamily member 10c)
- RFFL (ring finger and FYVE like domain containing E3 ubiquitin protein ligase)
- MAPK7 (mitogen-activated protein kinase 7)
- MAP2K5 (mitogen-activated protein kinase kinase 5)
- ICAM1 (intercellular adhesion molecule 1)
- PHIP (PHIP subunit of CUL4-Ring ligase complex)
- RB1CC1 (RB1 inducible coiled-coil 1)
- SCG2 (secretogranin II)
- GPX1 (glutathione peroxidase 1)
- ARHGEF2 (Rho/Rac guanine nucleotide exchange factor 2)
- TNFRSF10D (TNF receptor superfamily member 10d)
- TNF (tumor necrosis factor)
- FADD (Fas associated via death domain)
- HMGB2 (high mobility group box 2)
- EYA1 (EYA transcriptional coactivator and phosphatase 1)
- AKT1 (AKT serine/threonine kinase 1)
- COL2A1 (collagen type II alpha 1 chain)
- CFLAR (CASP8 and FADD like apoptosis regulator)
- SIAH2 (siah E3 ubiquitin protein ligase 2)
- TRAF2 (TNF receptor associated factor 2)
- HMOX1 (heme oxygenase 1)
- GSTP1 (glutathione S-transferase pi 1)
- TRADD (TNFRSF1A associated via death domain)
- FAS (Fas cell surface death receptor)
- TGFBR1 (transforming growth factor beta receptor 1)
- TNFSF10 (TNF superfamily member 10)
- ITGA6 (integrin subunit alpha 6)
- SH3RF1 (SH3 domain containing ring finger 1)
- FASLG (Fas ligand)
- HTT (huntingtin)
- PARK7 (Parkinsonism associated deglycase)
- ACVR1 (activin A receptor type 1)
- HSPA1A (heat shock protein family A (Hsp70) member 1A)
- EYA3 (EYA transcriptional coactivator and phosphatase 3)
- BCL2 (BCL2 apoptosis regulator)
- ZMYND11 (zinc finger MYND-type containing 11)
- RELA (RELA proto-oncogene, NF-kB subunit)
- ITGAV (integrin subunit alpha V)
- RPS6KB1 (ribosomal protein S6 kinase B1)

Study: PMC6604319
